Transcription factor: DPF1 (double PHD fingers 1)
Species: Homo sapiens
Database: ChEA3 tissue library, ovary
Content: genes co-expressed with the factor in samples of this tissue

Co-expressed genes (300):
ZIC5, CCDC62, RP11-277J24.1, CARMIL3, KRTAP10-9, OR51A9P, KRT126P, KRT33A, SNRPCP11, RPL36AP53, DUX4L31, MYOM1, MTHFR, THEMIS3P, GOLGA6L2, SOD1P1, HRCT1, TRH, POU3F4, RP5-967N21.2, RPS17P14, LY6G6E, AC002127.2, RUNDC3A, ARHGAP33,
KANK3, AC006386.1, AC012005.1, NRADDP, NANOGNB, TUB, OR7E55P, SLC22A13, GRIA4, SLC36A2, AC008074.5, RPL5P33, ZSCAN23, KRT84, NVL, TTC34, KCNC3, SNCAIP, KIRREL2, UNC13A, DEFA4, TPST2P1, SCN8A, MSTO1, AC026150.6,
CTC-441N14.4, IGKV1D-42, SLC35G6, AGBL1, C3orf80, KRT8P26, CCDC107, FAM32BP, MTCL3, PYDC1, SRRM5, PAOX, RNF11P2, RP11-384B12.3, NKPD1, RP11-1167A19.6, TCEAL5, HMGA1P1, RP11-323K10.1, SSTR3, IGHV1OR16-2, DSP, RP11-383G6.4, OR4A7P, RP11-504E21.1,
ACTG1P23, MAPRE1P1, RP11-758H6.1, RP11-25J3.2, MLECP1, RASL10B, RPSAP68, RP11-400G3.3, RP11-391J13.1, OR4A43P, RP11-210K20.6, SSR1P2, H3P38, HNRNPKP1, RP11-485B17.10, HMGB1P17, CTD-2593A12.3, IGHV3-75, THAP12P4, RP6-127F18.2, GALP, ADAM20P3, DHRS7C, RP11-560B16.5, EI24P3,
SAP18P3, MTHFD2P7, OR7E26P, ASS1P5, RP11-487I5.4, RP11-216N21.1, AL590763.5, NECAP1P2, MAGEE2, MBL3P, BRD9P1, HNRNPLP1, CTD-2315A10.2, OR4D5, AP001425.14, AC241377.1, HNRNPA1P28, RP13-347D8.1, CTD-2299E8.1, RP11-420O16.2, MTATP6P4, RP11-430G17.1, OR7E35P, AC005040.3, CCKAR,
RP11-187E13.3, OR56A7P, DDX11L8, POLK, HMGB3P11, KB-1125A3.10, FCF1P5, SSX2B, RP3-486D24.1, RP11-794C22.2, CTC-490E21.13, KRT18P55, INCA1, MIPEPP1, AC005307.3, RP11-737O24.3, RP11-440D17.2, API5P1, RP11-777B9.1, RP11-608O8.2, MAGEB10, CNPY1, RP11-629F19.1, MXRA5, RP11-345E19.2,
CHRM1, RP11-546B8.3, MARK4, PEBP4, RP11-465I4.3, HTR5BP, EMILIN1, SMIM2, SACK1D, HMGB3P22, TCERG1L, XRCC6P2, OR3A3, RP11-443F16.1, RPS4XP14, RP11-306I1.1, SEPTIN12, OPRPN, RP11-107P7.6, RP11-318K12.1, SPACA5, UCKL1, SLC35E1, TEX38, RP1-13D10.2,
OR7A3P, RP11-212D19.5, RP11-2I17.1, AC007237.2, FOXN1, FAAP24, RP3-391O22.3, CFAP65, HPS3, PSD, RP11-314N2.2, RCBTB2P1, SNX18P7, RPL3P5, GLE1, ZNF334, ARHGAP23P1, RP11-1003J3.1, ISLR2, SIGLECL1, RP11-497J7.4, ACTG1P4, RGSL1, GSTT2B, PPP1R13L,
PADI4, PRAMEF18, LRTM2, NHLH1, NTNG2, RP11-624D20.1, CHRM5, SUMO2P13, TRAV10, ALG1L9P, CICP9, PGBD4P2, CLEC18C, SUCLA2P2, KCNS2, RPL12P6, IQUB, HNRNPA1P40, SIGLEC9, JPH3, KRT16P1, MISFA, RP11-345F18.1, NIPSNAP3B, RGS14,
CPA1, SPTBN4, SLC44A3, RP11-644F5.10, RP11-346I3.2, CSAG2, RP11-123C21.2, GAPDHP24, MDGA2, U82695.9, FAM149B1P1, RELCH, NBPF22P, PRR5, RP11-257K9.8, RP11-155N3.4, MTCO3P16, FNBP1P1, RPL36AP48, RP11-15G8.1, ROPN1B, WDR93, FAM231B, ZRANB3, MEGF11,
RPL3P8, SLC10A2, RP4-701O16.5, RP3-406C18.2, OR3B1P, GXYLT1P4, RPL29P28, RP11-122L4.2, RANBP3, MYO16, GXYLT1P3, CLEC1B, STAG3L2, ST13P11, PKD1L3, RLN3, GRAP2, RP11-65N13.6, PRPH2, OR2W3, CDH9, HGH1, MOXD2P, SCRG1, KRT18P54,
RPSAP57, RP11-631M21.7, OR7E59P, DBIL5P2, AKIP1, KLC4, NDUFB10P2, SRRM4, WT1, PRAMEF1, RP11-147B8.4, RBM10, TEX26, BRCC3P1, UPP2, MYL6P4, CTB-1I21.2, CACNA1I, DXO, SALL1P1, RSPO3, MMS22L, UGT1A11P, XCR1, C16orf54
